Organism: Mus musculus
Source: Mouse Genome Informatics, Mammalian Phenotype annotations of single-gene genotypes

Genes whose perturbation gives this phenotype (2):
- Gatm (glycine amidinotransferase (L-arginine:glycine amidinotransferase)): Gatm<m1Btlr>/Gatm<m1Btlr> PMID:28137860
- Ap1m2 (adaptor protein complex AP-1, mu 2 subunit): Ap1m2<tm1.1Ohno>/Ap1m2<tm1.1Ohno> PMID:23684748

Phenotype: abnormal duodenum crypts of Lieberkuhn morphology
any structural anomaly of the intestinal crypts located in the mucosa of the duodenum, the first division of the small intestine that extends from the pyloris to the junction with the jejunum
Identifier: MP:0013482
Synonyms: abnormal duodenal crypt morphology; abnormal duodenum crypt morphology
Parent terms: is a abnormal duodenum morphology; is a abnormal small intestine crypts of Lieberkuhn morphology
